Organism: Mus musculus (genes given as human orthologs)
Source: Harmonizome dataset MPO Gene-Phenotype Associations
Set type: phenotype
Association: gene-phenotype associations from phenotyping studies of knockout mice
Measurement: association by various assays depending on phenotype

Genes (14):
TBX5 CPLANE1 OSR1 DNAH5 CFC1 NODAL LTBP1 DYNC2H1 PCSK6 IFT74 PITX2 CC2D2A CITED2 IFT88

Gene list: common atrium
Complete absence of the interatrial septum with common atrioventricular valve and two atrioventricular connections. (Human Phenotype Ontology, HP_0011565)
Link: http://www.informatics.jax.org/searches/Phat.cgi?id=MP:0010406
